NCOA7
Homo sapiens, miEAA, miRTarBase mature

microRNAs (30):
- hsa-let-7a-3p
- hsa-let-7b-3p
- hsa-let-7f-1-3p
- hsa-let-7f-2-3p
- hsa-miR-1185-1-3p
- hsa-miR-1185-2-3p
- hsa-miR-181a-5p
- hsa-miR-181b-5p
- hsa-miR-181c-5p
- hsa-miR-181d-5p
- hsa-miR-1976
- hsa-miR-2115-5p
- hsa-miR-32-3p
- hsa-miR-375-3p
- hsa-miR-4262
- hsa-miR-4279
- hsa-miR-4722-3p
- hsa-miR-4789-5p
- hsa-miR-498-5p
- hsa-miR-516a-3p
- hsa-miR-516b-3p
- hsa-miR-543
- hsa-miR-5571-5p
- hsa-miR-5680
- hsa-miR-6727-3p
- hsa-miR-6728-3p
- hsa-miR-6747-3p
- hsa-miR-6778-3p
- hsa-miR-7162-5p
- hsa-miR-98-3p
